detection of virus (GO:0009597)
Mus musculus, miEAA, GO Annotations indirect mature

microRNAs (9):
- mmu-miR-15a-5p
- mmu-miR-26a-5p
- mmu-miR-298-5p
- mmu-miR-3058-5p
- mmu-miR-340-5p
- mmu-miR-3572-3p
- mmu-miR-5113
- mmu-miR-546
- mmu-miR-709
